Organism: Homo sapiens
Source: GenCC gene-disease validity submissions

Genes (1):
- TSHR (thyroid stimulating hormone receptor): supportive (autosomal dominant, Orphanet) PMID:9854118; definitive (autosomal dominant, G2P) PMID:9854118; strong (autosomal dominant, PanelApp Australia) PMID:7800007 PMID:7920658

Disease: familial gestational hyperthyroidism
Identifier: MONDO:0011309
